glycerone-phosphate O-acyltransferase activity
Homo sapiens, Gene Ontology annotations

Catalysis of the reaction: acyl-CoA + glycerone phosphate = 1-acylglycerone 3-phosphate + CoA.

Identifier: GO:0016287
Parent terms: is a O-acetyltransferase activity
Aspect: molecular function
Evidence codes: IBA biological aspect of ancestor; IDA direct assay; IEA electronic annotation; TAS traceable author statement

Genes annotated directly (1):
- GNPAT (glyceronephosphate O-acyltransferase): enables, IDA PMID:10395968; IDA PMID:11152660; IDA PMID:15687349; IDA PMID:8186247; 4 more
